astral microtubule
Schizosaccharomyces pombe, Gene Ontology annotations

Any of the spindle microtubules that radiate in all directions from the spindle poles and are thought to contribute to the forces that separate the poles and position them in relation to the rest of the cell.

Identifier: GO:0000235
Parent terms: is a spindle microtubule; is a cytoplasmic microtubule; part of aster
Child terms with annotated genes: mitotic spindle astral microtubule (4); meiotic spindle astral microtubule (1)
Aspect: cellular component
Evidence codes: IDA direct assay; IEA electronic annotation; NAS non-traceable author statement

Genes annotated directly (7):
- atb2 (tubulin alpha 2): is active in, NAS
- dhc1 (dynein heavy chain, minus-end directed microtubule motor Dhc1): located in, IEA
- klp2 (kinesin-14 family minus-end directed microtubule motor Klp2): is active in, IDA (existence overlaps mitotic interphase) PMID:23087209
- mal3 (microtubule-binding protein Mal3): is active in, IDA (existence overlaps mitotic M phase) PMID:16179942; IDA PMID:16394105
- mmb1 (mitochondrial microtubule binder Mmb1): is active in, IDA PMID:21856157
- nda2 (tubulin alpha 1): is active in, NAS
- nda3 (beta-1 tubulin): is active in, NAS

Further genes annotated to more specific terms (3):
klp5, klp6, tip1
